Organism: Caenorhabditis elegans
Source: Alliance of Genome Resources curated wild-type expression

Genes expressed here (5):
- act-4 (Actin;Actin-4): (adult hermaphrodite Ce, in situ reporter) PMID:22901814
- hlh-1 (Myoblast determination protein 1 homolog): (L4 larva Ce, in situ reporter) PMID:22901814
- klp-7 (Kinesin-like protein): (adult hermaphrodite Ce, in situ reporter) PMID:22901814
- lir-3 (Transcription factor lir-3): (L2 larva Ce, in situ reporter) PMID:22901814; (L3 larva Ce, in situ reporter) PMID:22901814
- mef-2 (MEF2 transcription factor homolog): (L2 larva Ce, in situ reporter) PMID:22901814

Further genes annotated to more specific terms (17):
cwn-1, efn-2, egl-18, egl-20, elt-6, fkh-2, fozi-1, hlh-8, let-381, lin-12, pal-1, pes-1, pha-1, pha-4, sem-2, ten-1, unc-130

Structure: body wall muscle quadrant
logitudinal quadrant of body wall muscle.
Identifier: WBbt:0008262
Parent terms: is a Tissue; part of body wall
Child terms with annotated genes: VL muscle (14); VR muscle (16); DL muscle (11); DR muscle (10)
